regulation of erk1 and erk2 cascade
Homo sapiens, Harmonizome dataset GO Biological Process Annotations 2015

Any process that modulates the frequency, rate or extent of signal transduction mediated by the ERK1 and ERK2 cascade. (Gene Ontology, GO_0070372)

Link: http://amigo.geneontology.org/amigo/term/GO:0070372
Set type: biological process

Genes (171):
ABCA7, ABL1, ABL2, ACKR3, ADCYAP1, ADIPOQ, ADRA1A, ALOX15, ANGPT1, ANKRD26, APIP, ARHGAP8, ARRB1, ARRB2, ATP6AP1, BMP2, BMP4, BMPER, BRAF, C1QL4, C5AR1, C5AR2, CAMK2D, CAVIN3, CCL19,
CCL21, CCL3, CCN1, CCN2, CCR1, CCR7, CD44, CD74, CHI3L1, CIB1, CNKSR3, CSF1R, CSK, CYSLTR2, DAB2IP, DCC, DNAJC27, DRD2, DSTYK, DUSP1, DUSP26, DUSP3, DUSP6, EDNRA, EGFR,
EPHA2, EPHA7, EPHB1, ERBB2, ERBB4, F2R, F2RL1, FBXW7, FFAR4, FGA, FGB, FGF1, FGF10, FGF18, FGF19, FGF2, FGF20, FGF21, FGF23, FGF4, FGFR2, FGFR3, FGFR4, FGG, FLCN,
FLT4, FRS2, GAREM1, GAS6, GCG, GCNT2, GLIPR2, GPER1, GPR183, GPR55, GSTP1, HMGCR, HRAS, HTR2A, HTR2B, HTR2C, ICAM1, IGF1, IL1A, IL26, IL6, ITGB1BP1, KDR, KLF4, LIF,
LMO3, LYN, MAPK3, MIF, MISO1, MT3, NDRG2, NDRG4, NEK10, NHERF1, NLRP12, NOD1, NOD2, NODAL, NOX4, NPNT, NRP1, NTRK1, OPRM1, P2RY1, PDGFA, PDGFB, PDGFRA, PDGFRB, PIN1,
PKHD1, PLA2G2A, PLA2G5, PRKCA, PRKCZ, PRKD2, PTK2B, PTPN1, PTPN11, PTPN2, PTPN6, PTPRR, PYCARD, RANBP9, RAP1A, RAP1B, RAPGEF1, RAPGEF2, RARA, RGS14, RIPK2, ROS1, RPS6KA6, RRAS, S100A7,
SCIMP, SEMA7A, SERPINF2, SPRY1, SPRY2, SRC, STYX, SYK, TBC1D10C, TEK, TFF2, THPO, TIRAP, TLR4, TNF, TNFRSF11A, TNFSF11, TNIP1, TREM2, VRK3, WNK2
